Organism: Caenorhabditis elegans
Source: Gene Ontology annotations
Aspect: cellular component
Evidence codes: ISS sequence or structural similarity

Genes annotated directly (1):
- lmn-1 (Lamin-1): located in, ISS PMID:11071918

GO term: lamin filament
Any of a group of intermediate-filament proteins that form the fibrous matrix on the inner surface of the nuclear envelope. They are classified as lamins A, B and C.
Identifier: GO:0005638
Synonyms: type V intermediate filament
Parent terms: is a intermediate filament; part of nuclear lamina
